Organism: Homo sapiens
Source: Enrichr library Orphanet Augmented 2021
Set type: genes associated with a disease
Resource: http://www.orphadata.org/

Genes (103):
ACAP1, AKNA, ANKRD44, AOAH, APBB1IP, ARHGAP15, ARHGAP25, ARHGAP30, ARHGAP9, BIN2, C11orf21, C16orf54, CARD8, CARINH, CD244, CD300A, CD48, CD53, CD84, CLEC2D, CNOT6L, CR1, CREBRF, CYLD, CYTH4,
CYTIP, DOCK2, DOCK8, EVI2A, EVI2B, FGL2, FGR, FLI1, FYB1, GAPT, GIMAP1, GIMAP2, GIMAP5, GIMAP6, GIMAP8, GIT2, GMFG, GPR174, GPR18, GPR183, GPR65, GVINP1, HACD4, HCLS1, HECA,
IKZF1, IL10RA, IL16, IPCEF1, IRAG2, ITGAL, ITK, ITSN2, JAK2, JAML, LAIR1, LAPTM5, LCP2, LYST, MNDA, MPEG1, MYO1F, MYO1G, N4BP2L1, NCKAP1L, NLRC3, P2RY10, PAG1, PARP8, PARVG,
PIK3CD, PIK3CG, PIK3R1, PLEK, PLXNC1, PSTPIP1, PTEN, PTPN22, PTPRC, PYHIN1, RASAL3, RCSD1, RIPOR2, SASH3, SELL, SLA, SLAMF6, SNRK, SNX20, SSH2, STK17B, TAGAP, TASL, TLR1, TRAF3IP3,
TRIM22, VNN2, WDFY4

Set: Activated PI3K-delta syndrome ORPHA:397596
